Organism: Homo sapiens
Source: Enrichr library COMPARTMENTS Curated 2025
Set type: proteins located in a subcellular compartment
Resource: https://compartments.jensenlab.org/Search

Genes (57):
RAD51D, PCNA, RPA3, MCM10, POLA1, EME2, POLR1A, RADX, PIF1, SMARCAD1, SLC19A1, WRN, TIPIN, RECQL5, EME1, PRIMPOL, UBE2B, POLD1, SMARCAL1, TIMELESS, CARM1, XRCC2, RFC4, RFC2, BRIP1,
RAD18, RFC3, POLD3, POLD2, BLM, RAD51B, ZRANB3, RAD51C, WDHD1, MRE11, RFC5, PRIM2, POLR1B, MCM3, TEX264, POLH, PARP1, MMS22L, PRIM1, POLA2, HMCES, POLD4, CAMSAP3, ETAA1, ZMIZ2,
MUS81, DONSON, RTF2, XRCC3, TONSL, UHRF1, RPA4

Set: REPLICATION FORK
